hsa-miR-4707-5p
Homo sapiens, Enrichr library TargetScan microRNA 2017

Set type: predicted targets of a microRNA
Resource: http://www.targetscan.org/

Genes (1113):
DDB1, WIPI2, BRD1, TMEM140, PITPNM1, SEMA7A, SMU1, DISP2, FOXJ3, ACTN2, TBC1D2B, MBP, LINC02694, RABAC1, SLIT1, TXN2, RAB3D, PGGHG, EIF4EBP2, GNAO1, CFAP300, PADI1, GLT1D1, BARX1, BAIAP2,
ELOF1, CTSV, IL1R1, VWA1, EDA, DCAF7, PARP10, ATXN1, MAZ, MR1, PPP2R5D, SUSD2, EIF1AX, SPATA12, ADRA2C, RPL31, TMUB2, FAN1, TRARG1, THAP3, PITX1, H6PD, C11orf21, FXYD6, KIAA0513,
GOLGA7B, SBF1, CENPA, RAX2, IER5L, IQCE, ZNF500, STK40, KCNT1, APOBEC3D, TAFA5, CCDC47, SUGP2, CD300LF, CLUH, IRX4, PTMS, ZNF653, CLCN5, COL23A1, GPR88, BCL7A, MAPT, AAK1, PSME3,
ACBD4, PLCB3, ARHGAP35, ARFGAP1, NSD2, CDH15, ZFP41, DPT, MARCHF1, SRF, PHETA1, MIER2, CDK5R2, BRD3, STKLD1, CYP2A13, IFT46, DTX4, LYZL4, TCERG1L, KRT86, EEF2, LRRC23, ARHGEF18, SMARCA4,
ACIN1, PAX3, CCDC81, GPRIN1, CCND1, MATN4, PDK2, PLA2G2F, GNG4, SMOC2, ABCC5, LMNA, SH3GL1, SLC8A2, BMP1, GPAT4, CTXN1, H2AX, PRRC2B, SPOCK2, ERC1, FBXL18, NRBP1, TTC14, DNAJB2,
ATP6V0D2, ARL4C, IER5, ITIH5, TENM4, MED16, IGF2, ZNF771, TRAPPC10, TOB2, ZNF827, SLC27A1, BRSK1, NXPH3, FURIN, CNPPD1, TRIM17, CALHM1, PDXP, BCL2, FCGR3B, CRTC3, TPD52L3, SPTY2D1, CPLX3,
BTBD9, RAB40C, NMNAT3, NHLH2, SIPA1L3, VSIG4, RESF1, SLC66A1, TOMM34, FAM53B, RTN4RL1, CLDN15, SHARPIN, TTYH3, ARL8A, CLN8, EPHA8, HIC2, EMC10, KCNN1, CNNM2, WDR37, SEC14L1, CHST13, MRPL28,
ADRA2B, ZNF853, SMTNL2, TMIE, KLHL30, ZNF418, GNG7, BORCS8, RBM15B, KIAA2013, UACA, NHSL1, WDR5, MMP14, GMPPA, CCDC27, MTMR4, STIP1, CD6, TNS3, POLR2E, FAT2, ST14, LRPAP1, BICRA,
FOXI2, HTRA3, ASB1, YWHAH-AS1, UCK2, CDPF1, FZD9, CXCL13, MGRN1, CDH22, PCDHA9, MVB12B, ZBTB7B, WSCD1, HIGD1B, CSF2, SOX11, YPEL1, DGAT2, ALDH4A1, NEFH, SHISA7, PWWP2B, PRDM16, RNF213,
VAX1, WASF2, SLC9A5, SAMD10, ADARB1, PBX2, PHF6, PCDHA3, CRYAA, VMAC, NDST1, HNRNPUL2, GP5, VSTM2L, GALNT16, ZDHHC14, IGF1R, NATD1, VIPR1, ULBP1, FOXJ1, ADGRF5, STX17, ESRRB, SPRED2,
FBXO44, DPYSL2, TLCD3B, MBD4, TNFRSF12A, UROS, PDLIM2, CHRM1, GLYATL1, SETBP1, RECQL5, GAB4, POU4F1, CTRL, PLEKHA6, BTBD6, B3GNT6, REM2, LMTK2, NID1, ACADSB, EFNA2, PALM, MELTF, SLC1A3,
CHML, TUBB3, CCDC9B, WNT5B, CRTC1, UPRT, EFR3B, PCDHA8, PKP1, AJAP1, MAPK3, MRPS16, ST3GAL2, PNMA8B, ELN, TNNI1, NHERF2, NAP1L4, TMEM192, JUP, SEMA6C, RPS6KA2, RNPEPL1, CRB2, CBLN1,
ASPNAT, ZZEF1, LSM12, PINX1, FAM43B, SPSB1, SAMD4B, ABTB3, NFATC2IP, TSKU, TMEM127, HAPLN2, RFLNB, TPM4, IRAK2, SF3B5, CAMK2A, OPRL1, PLEKHM1, NKD1, D2HGDH, SKI, HDAC11, SLC39A3, A4GALT,
BCL9L, ACOXL, NPDC1, ZC3H12D, IRF4, SLC26A1, PLCH2, SEMA4A, LYRM4, PSAPL1, PPP3R1, NEURL1B, FAM153B, SLC27A4, DGAT1, PDAP1, SNX9, DBH, NFYA, LINGO1, KLHDC7B, CACNG4, CDS2, GPR161, YBEY,
PHYHIP, STEAP3, KCNG1, C1orf21, UNC5A, ADORA1, PLCG1, CATIP, NDUFS6, CLPTM1, RALGPS1, GYS1, KIAA0232, ZSCAN22, CYP2B6, ZNF791, MMP25, WDR1, PITPNM3, POU2F2, HES5, AHSA1, TEX22, SPPL2B, TRAF3,
CTIF, MRPL2, SAMD5, ASB5, GTF3C5, GFER, ATP7B, TMEM80, TMUB1, GAPDHS, NR2E1, SNAI3, CADM4, C15orf62, RAI1, SNX21, IER2, TCTA, ATP2C2, PPAN-P2RY11, AP5Z1, SMPD1, TP73, C14orf119, TGIF1,
CEP41, LRFN2, MED26, MNX1, SHH, INO80D, LGALS9, NDOR1, MEX3D, H1-10, NRARP, CDKN1C, DGLUCY, TENM1, RAB11B, TSPAN14, TMEM63C, TRIOBP, SGSM3, TRIM50, DOT1L, ATG13, WIZ, LGALS9C, HECTD4,
ARF3, OSBPL5, DTX2, TSPAN11, PLEKHG5, FGFR2, UNC5CL, PHF21A, CCDC150, FOXO3, LMNB2, KLF16, DLX2, TMEM201, FZD1, CNP, LGI3, PSD, ELFN1, PRKAR1B, ZNF317, GALNT2, CDK18, LENG8, GAA,
NKX2-3, ISCA1, CALML5, TMEM184A, CERS5, SCMH1, BRD4, LGI4, WTIP, MAPK13, PCDHA11, FAM219A, HOXA3, KRT83, PLVAP, SEMA6B, LYSMD4, CDK5R1, FANCA, ZNF362, KMT2D, PCDHA1, ANK1, GCNT2, PACSIN1,
COL12A1, TSPOAP1, PRELP, CHRNA5, TNK2, MAEA, KLRG1, SHISAL1, RNF40, ICMT, BPI, ZNF696, NAPA, GLIPR2, SHC3, TTC28, CADPS, EDC3, DGKZ, CDC42EP2, TLN1, SLC7A1, GALNT17, PM20D1, RHEBL1,
GRK5, AGFG2, PKDCC, MAP2K4, UNC13A, STX1A, SH2D4A, RGS12, OLFM1, ZNF331, TTBK1, KCNAB2, STK10, ITPKB, MYH9, C2CD4C, OSGIN1, LIF, FBXL19, LEPROT, PTPA, WDR13, MAPK11, PPP6R2, ZG16,
SUFU, ASIC4, C1QTNF6, AKAP5, TBC1D22B, KCNJ4, UBALD2, SHC2, CDHR5, CASKIN1, ZBTB43, KDM4B, DPY19L1, TNRC6C, CASS4, RUFY3, ROBO2, RHOBTB2, ADCY9, STARD3, LRRC14, NEDD4L, CBX5, STK24, ZCCHC24,
ALG10B, RDH13, RFXANK, CERS1, OGDH, PEX11G, MCAM, MAFK, QKI, CLEC16A, SPNS2, PCDHAC2, LRFN1, N4BP3, PCDHAC1, FIBP, RNF166, NPLOC4, ROGDI, PNMA5, LDLR, APLNR, NAXD, ERLIN1, RBPMS2,
NKX2-8, THEM6, TBXA2R, MAP2K2, FBXO46, RASGRF1, SHOX, RIMS4, PLIN4, IQSEC3, IP6K2, HILPDA, POLDIP3, AGER, ITPA, PLXND1, KCNE4, SH2D5, TTLL11, PAX5, TTC9, MOB3C, TMEM38A, ZDHHC8, WNT7B,
DHFR, GRINA, MYOG, CDR2L, ICOSLG, ACE, LRP3, ENTREP2, TECPR2, EPN2, RBM38, SRSF8, NCOR2, PTGDR2, MARCHF5, CLIP2, LTBR, CEBPD, EFNB2, STX16, ERG, GABBR2, DHX38, KLHL3, PCDHA2,
DDX31, CMBL, PCDHA10, CRCP, CMTM7, ADORA2A, ZBTB46, CHST3, ATP8B3, PIEZO1, TRIM67, DEF6, CHST11, SCAMP5, S1PR3, CPNE5, SLCO3A1, KCTD17, CTNS, ZFR2, SOX4, LSM7, NTMT1, PICK1, PLEKHM3,
P3H2, DOK4, PRXL2B, INSYN1, ADAM33, RHPN1, CD93, GRM4, SLC66A2, MAP3K3, CEBPB, FEV, ZNF701, SMARCD2, ADAMTS15, GUCA2A, ARHGEF9, ZMYND8, ICAM5, DPYSL5, POC1A, PHRF1, PCGF2, SORCS2, SERPINF2,
GRB10, LIMD1, KCNH1, ATCAY, UBAC2, LRTM2, ALPG, PTPDC1, GREB1, NEK9, FAAP100, JARID2, ABCC1, RXRA, EIF4G1, CSMD2, PARD3, STARD9, SPDYE6, ZNF816-ZNF321P, ANKRD33B, SFTA2, HOXB8, RBM47, PEPD,
CFD, PLA2G4B, KIAA0930, CENPN, NTN1, SEMA4D, ELAVL3, EN1, MAPKAP1, LPIN2, ARHGAP39, HPSE2, TRIM58, TCF3, TLCD2, MIR1915HG, CCL25, SMCR8, HCN2, CBX6, ADRA1B, GM2A, DTX3, RBFA, STMN4,
BABAM2, CD248, CHRNA2, PARVB, LYPD5, FUT7, KCNK12, HOXC6, SLC25A35, NCDN, TSPAN18, PIP5K1C, CAPN5, GDF7, CHRNE, PRR12, GPRC5B, FRMPD4, PPARD, TFAP4, TRAM2, AP1G1, RPTOR, CADM3, ADGRL1,
A1BG, PTPRN2, NLGN2, DDX51, PPFIA3, FAM131A, PROM2, HROB, GON4L, NPEPL1, ZNF611, SYT7, SHC1, AP1S1, EVC, FLVCR2, RAB15, SOWAHD, FOXD3, C1QL1, API5, RBM41, ECE1, CABP1, IRX2-DT,
CRX, PCDHA5, KLHL29, NEK11, PCDHA7, NKX3-2, IHH, SOCS3, MED9, MLEC, GIPC1, NKIRAS2, CCDC88B, POLR1E, SYT12, DMPK, C1QTNF1, ZNF516, EXTL3, EPHB3, SCRT1, LDHD, CCDC149, TSGA13, TMEM221,
CTDP1, ARVCF, FBXO41, CHST8, PFKFB3, TWF2, ELFN2, FRMD8, ZBTB40, STK35, CDK5, NDUFA10, SAMD11, SFXN5, TSC2, LRRC56, C10orf55, KIF21B, PCDHA12, NPTX1, GDAP1L1, TFDP2, MYLK2, RPS6KA1, TOR4A,
SFMBT2, DOLPP1, DIO3, ST6GALNAC4, PRKACA, CLSTN1, STING1, PI4K2A, CYTH1, BATF3, BICDL1, CPM, PIGQ, MLLT1, RHOT2, MTMR12, SBNO2, ZNF471, SPDYE2, CHD3, SOX1, KIAA0753, FOXP4, SMAD7, APOBEC3F,
PPTC7, MYADML2, GFRA2, GAL3ST2, MTF1, CALML6, NFIX, GRAMD4, NCLN, TAS1R1, MAGEA9, PTPN3, PRKAG2, NSUN5, PDIA3, FOXK1, ZBED1, GNAT1, NGFR, CCM2L, ARIH2, AGAP3, DMWD, CAT, RTL6,
TMEM185A, SYDE1, SNN, TEN1, CACNA1H, RFX1, LHFPL3, FADS6, BTBD2, NUMA1, ORAI2, PHLDB1, DFFA, LSM3, PCDHA6, CHRNA4, CSDC2, PHB1, KDELR1, HIPK2, AK1, SLC25A6, C21orf58, CLCN7, UBOX5,
SRC, PTGS1, RAB8A, E2F1, KIF26A, ABCB8, MANBA, INSR, NRSN2, ENGASE, CELF4, MID1, WWOX, GLP1R, TFF3, PCDHA13, LGALS9B, ATG2A, ADCY5, BBC3, RALGAPB, ENDOG, ZNF784, NLN, DHCR7,
NACC1, SLC43A2, KBTBD11, ZFTA, SRRM3, ARL11, RAB11FIP4, NXN, DOC2A, GTPBP1, NPTXR, COL1A1, ABR, JADE1, MAGEA9B, KIF1A, CES2, RTN2, PXMP4, NTNG2, INTS1, COX19, C16orf90, PDPR, DHX33,
IQCK, GIGYF1, NRBP2, DGCR2, TMPPE, NR5A1, SMAD4, CDX1, GRIN2D, IAPP, HDAC4, FMN1, KMT5A, L3MBTL2, CDC25A, GINS4, PTPRT, LMNTD2, NCOA3, IKBKB, SPDYE4, SUN2, RNASEH2C, HOMER3, SHISA6,
HNF1A, MEGF8, ZBTB47, B3GALT6, TMEM121B, CELF3, GALNT9, JPH3, CYTH2, DELE1, ANGPT2, ELAVL1, BCORL1, IFFO1, MNT, CCNL2, OCLN, ZMIZ1, MAPK4, CDC42EP1, FADS1, PACS2, PXN, EMX2, KLF15,
BAIAP3, SLC8B1, TOR3A, PIK3CD, GTF2H5, HUNK, NUDT8, VAT1L, ZNF829, NINL, SLC12A5, SNX8, CASZ1, CLYBL, CACNA1C, SRRM4, MAP3K14, MEX3A, ZNF628, TIMM13, INF2, ZNF710, MAP2K7, ARNT2, FSCN1,
SIRAL2, BMF, ZBTB7A, FBXW2, KLF13, LBH, JMJD8, ASCL2, MED29, DCLK1, CCNJ, DKKL1, JUND, MFRP, SP5, C19orf12, SHB, GATAD2B, CRCT1, HELZ2, GAS7, SLC35A1, LTC4S, CUX1, GNA11,
PDP1, TPCN2, SLC25A11, NEDD4, ILF3, PCDHA4, MIMS1, EHD1, TRPM8, SOBP, ISM2, CDC37, SH3BP2, P2RY8, VENTX, SHANK3, TRMT61A, MFNG, TAF8, ZNF775, SLC26A9, HAP1, MKI67, RTN1, MLXIP,
EPB41L5, NCMAP, PRKN, SPHK2, C16orf54, CD320, BMP8B, P2RY11, DIP2B, CACNG8, PFKFB4, DGCR8, BTNL9, LRRC15, IL17RE, ELL, FOXD1, UQCRC1, KCNIP3, TRAPPC13, C6orf89, GABRD, SIL1, TPGS1, MFSD6L,
BCAS4, SEC14L2, SYNGAP1, EXOC7, MN1, CYP3A4, TSPAN32, FOXL1, FSTL3, JMJD7-PLA2G4B, FOXL2, IFFO2, PRDM15
